structural constituent of ribosome
Schizosaccharomyces pombe, Gene Ontology annotations

The action of a molecule that contributes to the structural integrity of the ribosome.

Identifier: GO:0003735
Parent terms: is a structural molecule activity
Aspect: molecular function
Evidence codes: IBA biological aspect of ancestor; IDA direct assay; IEA electronic annotation; ISM sequence model; ISO sequence orthology; ISS sequence or structural similarity

Genes annotated directly (7):
- SPOM_SPCC777.17C (mitochondrial ribosomal protein subunit L9): enables, ISM
- cpc2 (40S ribosomal protein RACK1): enables, IDA PMID:39379376
- rsm7 (mitochondrial 37S ribosomal protein uS7m): enables, IEA; ISS; IBA
- mrps28 (mitochondrial 37S ribosomal protein uS15m): enables, IEA; ISS; IBA
- rsm19 (mitochondrial 37S ribosomal protein uS19m): enables, IEA; ISS; IBA
- mrpl35 (mitochondrial ribosomal protein subunit L35): enables, ISS
- rsm27 (mitochondrial 37S ribosomal protein mS33): enables, ISS

Genes annotated directly: enables, IEA; ISO; IBA (8):
rps502, rps5, mrpl7, rps1502, rpl1101, mrpl33, rpl1102, rps1501

Genes annotated directly: enables, IEA; ISO (15):
rpl101, rpl102, rpl3201, rpl3202, rpl4101, rpl4102, rpl4301, rpl4302, rpp201, rpp202, rpp203, rps3001, rps3002, rps601, rps602

Genes annotated directly: enables, IEA; IBA (153):
mrpl4 mrpl25 rpl1801 rps101 rpl35A02 rps2802 mrpl16 rps2402 rpl1701 rps401 rps1401 rpl2302 rpl1901 rpl3801 rpl803 rps1102 rps13 rpl3802 rps1702 rps3 rpl1702 rps1801 rps21 rpl401 rpl2002
rsm10 rsm24 mrpl24 rpl2301 rps402 mrpl22 rpl2501 mrpl39 rps1701 rpl35 rpl3402 rpl35A01 mrpl9 rps901 mrpl15 ubi1 rps1601 rpl2402 rpl2101 rpl3703 rps2602 rpl2401 rps1901 mrp2 rpl502
rps403 rpl1502 rpl14 sws2 rpp101 rpl2102 rpl1802 rps7 rps1202 mrpl10 mrp5 mrp17 rps2801 rpl301 rps23 mrpl1 rps002 rps1402 rsm18 ubi2 rpl2802 mrpl6 rpl1603 rpl1601 rpl1002
rpl31 rpl2001 rps001 mrp20 rpl26 rps1101 mrpl51 rml2 rpp102 rps802 mrpl8 rpl802 mrp10 mrps16 mrpl19 rpl3601 mrpl12 rpl2502 rps2 mrps8 mrpl40 mrp4 rps2201 rpl1202 rpl2701
rps902 mrps18 rps20 mrpl38 rpl3602 ubi3 rpl2801 rps1902 ubi5 rps27 rps2601 mrp7 rps102 rpl15 img1 rps1802 rps1602 rpl1201 rpl1001 rpl302 yml6 rpl402 mrps17 rps29 mrpl23
rpl29 rpl22 rpl13 rps2302 rps2202 rpl42 rpl801 rpl39 mrps12 rpl1902 rps1201 mrpl17 rpl3401 rpp103 mrp49 mrpl32 mrps9 rpl902 rpl1602 mrpl27 rps2401 rpl6 rps801 rpl3702 rpl901
rpl501 rpl2702 new15

Genes annotated directly: enables, IBA (21):
- rsm23 (mitochondrial 37S ribosomal protein mS29)
- mhr1 (mitochondrial 54S ribosomal protein mL67)
- mrp51 (mitochondrial 37S ribosomal protein bS1m)
- rpl3001 (60S ribosomal protein eL30)
- rpp0 (60S ribosomal protein uL10)
- rps2502 (40S ribosomal protein eS25)
- mrpl37 (mitochondrial 54S ribosomal protein mL54)
- mrpl20 (mitochondrial 54S ribosomal protein mL58)
- rps1002 (40S ribosomal protein eS10)
- rlp7 (ribosome biogenesis protein rlp7)
- rps2501 (40S ribosomal protein eS25)
- rpl3002 (60S ribosomal protein eL30)
- mug178 (mitochondrial 37S ribosomal protein bS1m)
- mrpl44 (mitochondrial 54S ribosomal protein mL53)
- nam9 (mitochondrial 37S ribosomal protein uS4m)
- mrpl31 (mitochondrial 54S ribosomal protein mL60)
- bot1 (mitochondrial ribosomal protein subunit S45)
- rps1001 (40S ribosomal protein eS10)
- ubi4 (ubiquitin)
- mrpl3 (mitochondrial 54S ribosomal protein mL44)
- mrp11 (mitochondrial 54S ribosomal protein uL10m)

Genes annotated directly: enables, IEA; ISS (5):
- mrp21 (mitochondrial 37S ribosomal protein bS21m)
- rsm25 (mitochondrial 37S ribosomal protein mS23)
- rpl44 (ribosomal L28e protein family domain-containing protein)
- mrx14 (mitochondrial 54S ribosomal protein bL34m)
- mrpl28 (mitochondrial 54S ribosomal protein mL40)

Genes annotated directly: enables, IEA (5):
img2, rlp24, rtc6, tam9, var1

Genes annotated directly: enables, ISO (5):
aco2, rpl702, rpl8, SPOM_SPBC16A3.14, SPOM_SPBC3H7.04
